lactosylceramide alpha-2,3-sialyltransferase activity (GO:0047291)
Mus musculus, miEAA, GO Annotations indirect mature

microRNAs (8):
mmu-miR-329-3p, mmu-miR-362-3p, mmu-miR-466f-3p, mmu-miR-466q, mmu-miR-467f, mmu-miR-5107-5p, mmu-miR-669c-3p, mmu-miR-7020-3p
